Organism: Homo sapiens
Source: Enrichr library Rummagene transcription factors
Set type: gene sets mined from supplementary tables of open-access papers
Resource: https://rummagene.com/

Genes (118):
ABI1 ADAMTS7 ADGRG6 AHCTF1 AHCYL1 ARHGAP6 BIRC2 CARF CASK CASP9 CCL28 CCPG1 CD33 CFI COL6A2 CPEB4 CPLX4 CSTF3 CTBS DCC DCK DDX25 DMC1 DNAH14 DOP1A
DUSP6 DYNC2H1 ECE1 ELF2 ERLIN2 FBL GALNT7 GFAP GREB1L GTSE1 HOXB13 IST1 KDF1 KIF26B KLHDC7B KMT2E KRAS LAMA2 LAMA4 LMBRD2 LPIN2 LRP3 MAP3K2 MTCL3 MTF1
MUC21 MYH8 MYH9 MYO6 NTSR1 PAH PDE10A PICALM PIEZO2 PIP5K1B PLXNB3 PRKAR1A PSMB4 PTK2B PTPN14 PTPRK PYGO1 RAP1GAP RASA1 REV3L RP1L1 RPL18A SBSN SCAF1 SIGLEC6
SLC6A14 STARD8 TAF3 TASOR TBCE TBX4 TLN2 TRIP4 UNKL USP17L1 USP17L10 USP17L11 USP17L12 USP17L13 USP17L15 USP17L17 USP17L18 USP17L19 USP17L2 USP17L20 USP17L21 USP17L22 USP17L24 USP17L25 USP17L26
USP17L27 USP17L28 USP17L29 USP17L3 USP17L30 USP17L4 USP17L5 USP17L6P USP17L7 USP17L8 USP54 UXT VARS1 WDR37 YBX2 ZFHX4 ZNF469 ZSCAN30

Set: PMC6325847-12935 2019 725 MOESM3 ESM.xlsx-Suppl T2a-Table S2a Strelka Calls For Somatic Nonsynonymous AA Changes Allelic Frequency 0 1 Identified In Each LGSC Cell Culture By WES TEAD1
Study: PMC6325847
